Organism: Homo sapiens
Source: Harmonizome dataset GO Biological Process Annotations 2015
Set type: biological process

Genes (20):
- ST3GAL1 (ST3 beta-galactoside alpha-2,3-sialyltransferase 1)
- ST3GAL2 (ST3 beta-galactoside alpha-2,3-sialyltransferase 2)
- ST3GAL3 (ST3 beta-galactoside alpha-2,3-sialyltransferase 3)
- ST3GAL4 (ST3 beta-galactoside alpha-2,3-sialyltransferase 4)
- ST3GAL5 (ST3 beta-galactoside alpha-2,3-sialyltransferase 5)
- ST3GAL6 (ST3 beta-galactoside alpha-2,3-sialyltransferase 6)
- ST6GAL1 (ST6 beta-galactoside alpha-2,6-sialyltransferase 1)
- ST6GAL2 (ST6 beta-galactoside alpha-2,6-sialyltransferase 2)
- ST6GALNAC1 (ST6 N-acetylgalactosaminide alpha-2,6-sialyltransferase 1)
- ST6GALNAC2 (ST6 N-acetylgalactosaminide alpha-2,6-sialyltransferase 2)
- ST6GALNAC3 (ST6 N-acetylgalactosaminide alpha-2,6-sialyltransferase 3)
- ST6GALNAC4 (ST6 N-acetylgalactosaminide alpha-2,6-sialyltransferase 4)
- ST6GALNAC5 (ST6 N-acetylgalactosaminide alpha-2,6-sialyltransferase 5)
- ST6GALNAC6 (ST6 N-acetylgalactosaminide alpha-2,6-sialyltransferase 6)
- ST8SIA1 (ST8 alpha-N-acetyl-neuraminide alpha-2,8-sialyltransferase 1)
- ST8SIA2 (ST8 alpha-N-acetyl-neuraminide alpha-2,8-sialyltransferase 2)
- ST8SIA3 (ST8 alpha-N-acetyl-neuraminide alpha-2,8-sialyltransferase 3)
- ST8SIA4 (ST8 alpha-N-acetyl-neuraminide alpha-2,8-sialyltransferase 4)
- ST8SIA5 (ST8 alpha-N-acetyl-neuraminide alpha-2,8-sialyltransferase 5)
- ST8SIA6 (ST8 alpha-N-acetyl-neuraminide alpha-2,8-sialyltransferase 6)

Gene set: sialylation
The covalent attachment of sialic acid to a substrate molecule. (Gene Ontology, GO_0097503)
Link: http://amigo.geneontology.org/amigo/term/GO:0097503
